Organism: Homo sapiens
Source: ChEA3, GTEx co-expression library
Content: the 300 genes whose expression follows the factor's most closely across GTEx samples

Co-expressed genes (300):
AMOTL1, DDX19A, LRRC47, SVIL, POLR3E, SYNC, MAP3K20, CLIP1, SLC2A4, MITF, MEF2D, HECTD1, VEZF1, CSDE1, COQ8A, CNBP, ECPAS, NFE2L1, E2F6, UTP11, PDLIM3, RAD23A, ASB2, KLHL21, BCL2L13,
PRKAB2, ACVR2B-AS1, USO1, CDC37L1, ADCY9, RPTOR, CUL4A, PRKRA, POPDC1, RERE, TSTD2, PHKA1, FYCO1, SGCA, GNPAT, TMEM150A, SYNPO2, C22orf39, RPAP1, EPM2A, RWDD4, KEAP1, PRKAR2A, UBR3, KPNA6,
FLII, IPO7, FHL3, RAB12, IP6K3, EGLN1, ZSCAN21, B3GALNT2, UBE3A, ALPK3, DNAJB5, NEXN, PYGO1, CAND2, EYA4, CAPN7, OBSCN, USP13, DCAF8, USP19, CMYA5, GTF2IRD1, KPNA1, KCNJ11, KLHL30,
SMTNL2, CLCC1, TIMM44, DCAF6, MAF1, RYR1, STRN3, SNORA31B, SMAD4, DEPTOR, SETD7, TMEM233, HMGN3-AS1, ADSL, CFL2, POLR3GL, RWDD2B, KPNA4, PGM1, TMOD1, NXN, PACSIN3, RPUSD4, CUL5, KLHL41,
TAF12-DT, PSMC1, TACC2, PLAA, POPDC1-AS1, FBXO32, TADA2B, UBE4B, MACROD1, HSPB8, PSMD3, SIX4, C1orf21, ZNF579, MYO18B, NPLOC4, PROB1, DAG1, TATDN1, TEAD4, TMEM161A, JSRP1, OPTN, PCNT, FAM185A,
CHRNB1, TRIM52-AS1, MLXIP, SYPL2, BRF2, ARIH2, KLHL40, LINC01996, RAPSN, TRIM63, LBX1, THRAP3, UCP3, ZNF106, UBE3C, ZNG1B, FILIP1, RASA4B, PDAP1, BOD1, CACNG1, TTN, FHL1, PYGM, PSMA7,
TRDN, MBNL1-AS1, CKM, FEM1A, ITIH6, RRP15, PITX2, SRP68, PCGF6, MAVS, RASA4, PFKM, MAPK12, MID2, ENO3, MRLN, PSMD7, CLTCL1, BRD3, STAC3, TBX15, SLC29A2, ASB8, IMMP2L, PCMTD1,
DMD, YBX3, SH3BGR, KPNA3, SQSTM1, TRIM54, VPS4A, GCFC2, ABCF1, DYM, LINGO4, PCBD2, JPH1, IFRD2, CHMP1B, ZNF784, HYKK, TRIM72, TCEA3, POPDC3, DUSP3, HDAC4, CACNG6, PTGES3L, HJV,
NAA30, CAP2, AKT1S1, MYOZ1, FAM234A, ZYG11B, DHX29, ADRM1, GTF2IRD2B, ZNF865, PRKAA2, TBCE, ASB12, DET1, NEDD4, AIMP2, RAI1-AS1, SLC19A2, MYBPC1, UBE2D4, ANKRD23, PLCD4, ZNF70, UBAC1, RPRD2,
ZBTB16, EIF2B3, NIPSNAP2, ASB16, ILRUN, PSMD11, AGL, PSMC2, FYTTD1, WWP1, KLHL38, MYPN, HADHA, ADSS1, TBC1D17, PDE4D, ABCC9, RNF123, MAFA, ZNF747, C19orf47, TTC23, PRKAG3, CTF1, RGMA,
PTPN14, HSPB6, PM20D2, STX17, SNORD116-12, LRRC2, BEST3, KCMF1, CFL1, PHKG1, PABPC4, OGFOD1, SMIM26, CUEDC1, PPTC7, USF3, ART1, HIF1AN, VEZT, DNAJB6, FUNDC2, AMER1, TNNI2, PAIP1, SLC16A10,
PPM1L, SLC25A26, TMOD4, SCYL1, GTF2IRD2, MNAT1, ENDOG, RDH14, KCNA7, DDX1, TNNT1, CBLL1, KIF13A, UFSP2, NOL3, FASTKD2, PPP1CB, WDR70, IDI2, SCMH1, MRPS18A, PRECSIT, GOLGA4, TMEM201, PGPEP1L

Transcription factor: NFIC (nuclear factor I C)
